GNS (Homo sapiens): relations recorded in curated interaction databases

GNS interacts with ABCE1 (BioGRID) [PMID 25659154]; ABL1 (IntAct) [PMID 17474147]; ACACA (BioGRID) [PMID 35831314]; ACBD3 (BioGRID) [PMID 35831314]; ACIN1 (BioGRID) [PMID 35831314]; AGRN (BioGRID) [PMID 29872149]; AHCYL1 (BioGRID) [PMID 35831314]; ASAH1 (BioGRID) [PMID 35831314]; ATG9A (BioGRID) [PMID 34369648]; BCCIP (BioGRID) [PMID 22863883]; BZW1 (BioGRID) [PMID 35831314]; C11orf58 (BioGRID) [PMID 22863883]; CAD (BioGRID) [PMID 35831314]; CAPN1 (BioGRID) [PMID 22863883]; CAPN2 (IntAct/BioGRID) [PMID 28514442]; CASP7 (BioGRID) [PMID 22863883]; CEP43 (IntAct/BioGRID) [PMID 26496610]; CLPX (IntAct/BioGRID) [PMID 28514442, 33961781]; CNDP2 (BioGRID) [PMID 22863883]; COL17A1 (BioGRID) [PMID 35831314]; CPSF6 (BioGRID) [PMID 35831314]; CUL1 (IntAct/BioGRID) [PMID 28514442]; DEK (BioGRID) [PMID 35831314]; DNAJA2 (BioGRID) [PMID 35831314]; DYNC1I2 (BioGRID) [PMID 35831314].
GNS interacts with EIF5A (BioGRID) [PMID 22863883]; EML4 (BioGRID) [PMID 35831314]; ENGASE (IntAct/BioGRID) [PMID 28514442, 33961781]; FBXO2 (BioGRID) [PMID 33961781]; FBXO6 (IntAct/BioGRID) [PMID 22268729, 30833792]; FKBP14 (IntAct/BioGRID) [PMID 28514442, 33961781]; FYN (IntAct) [PMID 17474147]; G3BP1 (IntAct) [PMID 34901782]; G6PD (BioGRID) [PMID 22863883]; GAPVD1 (BioGRID) [PMID 35831314]; GBP2 (BioGRID) [PMID 22863883]; GDA (BioGRID) [PMID 22863883]; GLA (BioGRID) [PMID 22863883]; GLS (BioGRID) [PMID 22863883]; GOLGA3 (BioGRID) [PMID 35831314]; GRB2 (IntAct) [PMID 17474147]; GSPT1 (BioGRID) [PMID 35831314]; HDAC2 (BioGRID) [PMID 35831314]; HNF4A (BIND) [PMID 14988562]; HSPA8 (BioGRID) [PMID 32687490]; HSPD1 (BioGRID) [PMID 33961781]; IGF2R (BioGRID) [PMID 33961781]; IPO4 (BioGRID) [PMID 35831314]; KCNJ2 (IntAct) [PMID 32541000]; KIF2A (IntAct/BioGRID) [PMID 26496610].
GNS interacts with KLC1 (BioGRID) [PMID 35831314]; KYNU (BioGRID) [PMID 22863883]; LDHAL6B (BioGRID) [PMID 22863883]; LRRFIP1 (BioGRID) [PMID 35831314]; MAX (BIND) [PMID 12808131]; MIDEAS (BioGRID) [PMID 35831314]; MRE11 (BioGRID) [PMID 35831314]; MVD (BioGRID) [PMID 22863883]; MYC (BIND) [PMID 12808131]; MYH14 (BioGRID) [PMID 35831314]; MYH9 (BioGRID) [PMID 35831314]; MYL12A (BioGRID) [PMID 35831314]; NAPA (BioGRID) [PMID 35831314]; NASP (BioGRID) [PMID 35831314]; NCBP1 (BioGRID) [PMID 35831314]; NCK1 (IntAct) [PMID 17474147]; NFKB1 (BioGRID) [PMID 35831314]; NRBP1 (BioGRID) [PMID 35831314]; OGA (BioGRID) [PMID 35831314]; PARD6B (IntAct/BioGRID) [PMID 26496610, 35831314]; PBK (BioGRID) [PMID 35831314]; PCNA (IntAct) [PMID 26030842]; PEPD (BioGRID) [PMID 22863883]; POC5 (IntAct) [PMID 35709258]; PPP2R2A (BioGRID) [PMID 35831314].
GNS interacts with PPP6C (BioGRID) [PMID 35831314]; PPP6R3 (BioGRID) [PMID 35831314]; PRKAR2A (BioGRID) [PMID 35831314]; PRKCA (BioGRID) [PMID 35831314]; PRKCI (BioGRID) [PMID 35831314]; PRPF4 (BioGRID) [PMID 35831314]; PSMD1 (BioGRID) [PMID 35831314]; PSMD2 (BioGRID) [PMID 35831314]; PSMD3 (BioGRID) [PMID 35831314]; PSMD4 (BioGRID) [PMID 35831314]; RANBP3 (BioGRID) [PMID 35831314]; RBBP4 (BioGRID) [PMID 35831314]; RBBP7 (BioGRID) [PMID 35831314]; RBM8A (BioGRID) [PMID 35831314]; RHOA (BioGRID) [PMID 31871319]; RIGI (BioGRID) [PMID 32513696]; RPS20 (BioGRID) [PMID 35831314]; RPS6KA1 (BioGRID) [PMID 22863883]; RUVBL2 (BioGRID) [PMID 35831314]; SCLY (BioGRID) [PMID 22863883]; SLK (BioGRID) [PMID 35831314]; SMS (BioGRID) [PMID 35831314]; SRC (IntAct) [PMID 17474147]; ST13 (BioGRID) [PMID 35831314]; STRAP (BioGRID) [PMID 35831314].
GNS interacts with SULF2 (IntAct/BioGRID) [PMID 28514442, 33961781]; SUMF1 (IntAct/BioGRID) [PMID 28514442, 33961781]; TAF1 (BIND) [PMID 12808131]; TAF6 (BioGRID) [PMID 35831314]; TGM2 (BioGRID) [PMID 35831314]; TGOLN2 (BioGRID) [PMID 35696571]; TMEM192 (BioGRID) [PMID 33545068]; TMPRSS11B (BioGRID) [PMID 34709727]; TMPRSS4 (BioGRID) [PMID 34709727]; TP53 (BioGRID) [PMID 35831314]; TRIM67 (BioGRID) [PMID 36215168]; TRIP6 (BioGRID) [PMID 35831314]; TTC4 (BioGRID) [PMID 35831314]; TUBA1B (BioGRID) [PMID 35831314]; TUBB4B (BioGRID) [PMID 35831314]; UBFD1 (BioGRID) [PMID 22863883]; UCHL5 (BioGRID) [PMID 35831314]; UGGT1 (BioGRID) [PMID 33961781]; USP48 (BioGRID) [PMID 35831314]; VIM (BioGRID) [PMID 35831314]; VIRMA (BioGRID) [PMID 29507755]; YBX3 (BioGRID) [PMID 35831314]; YWHAB (BioGRID) [PMID 35831314]; ZRANB1 (BioGRID) [PMID 35944360].